PMC8384902-mmc7.xlsx-105 ASCL1 Direct repressed-Unnamed 1 ASCL1
Homo sapiens, Enrichr library Rummagene transcription factors

Study: PMC8384902
Set type: gene sets mined from supplementary tables of open-access papers
Resource: https://rummagene.com/

Genes (100):
ABR, ACADVL, ADAM15, ADAMTS18, ATP8B1, ATPSCKMT, BCL7A, CADM2, CBLN2, CCDC159, CD164, CDS2, CLIP2, CLSTN1, CNTNAP1, CRABP2, CSRNP3, DOCK4, DUSP10, ECI1, ENC1, ENSA, EPN1, EXTL3, FKBP14,
FLOT2, FOXP4, FRY, FSCN1, GCNT2, GRAMD1B, H2BC5, IGSF3, ITPKB, JMJD1C, KCNH8, KCNMB2, KDM2B, KDM6B, KITLG, KLF7, LDLR, LONP1, LRRC23, LURAP1L, MAML3, MAN2B1, MDK, MED29, MFSD6,
MIDN, MKNK2, MYH9, MYL6, NACC1, NALF1, NCOA3, NFIB, NFIC, NOLC1, OSBPL5, PCNX3, PELI2, PIPOX, PLEKHA8, PLEKHA8P1, POMGNT1, PPIP5K2, PPP1R18, PRKCSH, PTMS, PTPRD, PTPRJ, RAB13, RABL6,
RFTN1, RNF11, RPS6KA4, RSPH1, SH3GLB1, SHTN1, SPIRE2, STK40, TBC1D10B, TCN2, TFAP2A, TGOLN2, TLE5, TMEM141, TNRC18, TRAPPC1, TSC22D1, TUFT1, ULK1, ZCCHC3, ZFHX3, ZFP36, ZNF473, ZNF608, ZSWIM4
